Gene class: Mast cell degranulation
Species: Homo sapiens
Database: Human Protein Atlas

Genes (7):
LAT2, PTGDS, PTGDR, PLA2G3, GRP, CPLX2, LAT
